GO term: ATP-dependent citrate lyase complex
Species: Gallus gallus
Database: Gene Ontology annotations
Description: A protein complex that catalyzes the cleavage of citrate into oxaloacetate and acetyl-CoA.
Identifier: GO:0140615
Parent terms: is a transferase complex
Aspect: cellular component
Evidence codes: IEA electronic annotation

Genes annotated directly (1):
- ACLY (ATP citrate lyase): part of, IEA
